Organism: Mus musculus
Source: Alliance of Genome Resources disease annotations
Evidence codes: IEA electronic annotation; TAS traceable author statement

Associated genes (1):
- Lamp2 (lysosomal-associated membrane protein 2): implicated, TAS (Lamp2<tm1.2Ces>) PMID:34459252; TAS (Lamp2<tm1Psa>) PMID:10972293; TAS (Lamp2<tm1Psa>) PMID:28526246 | implicated via orthology, IEA based on LAMP2 (Hsa), Lamp2 (Rno), lamp2 (Dre)

Disease: Danon disease
A lysosomal storage disease that is characterized by cardiomyopathy, skeletal myopathy and intellectual disability and has material basis in mutations in the LAMP2 gene.
Identifier: DOID:0050437
Synonyms: Antopol disease; glycogen storage cardiomyopathies; glycogen storage cardiomyopathy; glycogen storage disease IIB; Glycogen Storage Disease Limited to the Heart; glycogen storage disease type 2B
Parent terms: is a cardiomyopathy; is a X-linked dominant disease; is a glycogen storage disease; is a lysosomal storage disease; is a X-Linked Intellectual Developmental Disorders
